Cell type: Portal fibroblast, Liver, Colorectal Cancer
Species: Homo sapiens
Database: CellMarker 2.0
Cell Ontology: CL:0000057
Papers: Tumor restriction by type I collagen opposes tumor-promoting effects of cancer-associated fibroblasts. The Journal of clinical investigation 2021 (PMID 33905375)
Tissue: Liver
Condition: Colorectal Cancer

Marker genes (3):
- MSLN (mesothelin): experiment (PMID 33905375)
- UPK1B (uroplakin 1B): experiment (PMID 33905375)
- UPK3B (uroplakin 3B): experiment (PMID 33905375)
